regulation of embryo sac central cell differentiation
Arabidopsis thaliana, Gene Ontology annotations

Any process that modulates the frequency, rate or extent of female gametophyte central cell differentiation.

Identifier: GO:0045691
Synonyms: regulation of female gametophyte central cell differentiation
Parent terms: is a regulation of cell differentiation; is a regulation of multicellular organismal development
Regulates: regulates embryo sac central cell differentiation
Aspect: biological process
Evidence codes: IMP mutant phenotype

Genes annotated directly (1):
- MYB98 (myb domain protein 98): involved in, IMP PMID:17937500
